wing hinge
Drosophila melanogaster, FlyEnrichr library Anatomy GeneRIF Predicted zscore

Set type: genes predicted for the term from their co-expression with genes already linked to it

Genes (16):
- shg (shotgun)
- ed (echinoid)
- wg (wingless)
- en (engrailed)
- ci (cubitus interruptus)
- Wnt5 (Wnt oncogene analog 5)
- hh (hedgehog)
- drl (derailed)
- Delta (delta)
- ds (dachsous)
- Inx2 (Innexin 2)
- goe (gone early)
- Doc2 (Dorsocross2)
- salm (spalt major)
- Inx3 (Innexin 3)
- N (Notch)
